# L-citrulline biosynthetic process

Organism: Homo sapiens
Source: Gene Ontology annotations
Aspect: biological process
Evidence codes: IBA biological aspect of ancestor; IDA direct assay; IEA electronic annotation; IMP mutant phenotype; NAS non-traceable author statement

The chemical reactions and pathways resulting in the formation of L-citrulline, N5-carbamoyl-L-ornithine, an alpha amino acid not found in proteins.

Genes annotated directly (4):
- OTC (ornithine transcarbamylase): involved in, IDA PMID:2556444; IDA PMID:8112735; IBA; IEA
- CAD (carbamoyl-phosphate synthetase 2, aspartate transcarbamylase, and dihydroorotase): involved in, IEA
- ALDH18A1 (aldehyde dehydrogenase 18 family member A1): involved in, IMP PMID:11092761; IMP PMID:26297558
- CPS1 (carbamoyl-phosphate synthase 1): involved in, NAS PMID:14718356

Identifier: GO:0019240
Synonyms: citrulline anabolism; citrulline biosynthesis; citrulline formation; citrulline synthesis
Parent terms: is a amino acid biosynthetic process; is a non-proteinogenic amino acid biosynthetic process
